# NCI-H3118

Organism: Homo sapiens
Source: Harmonizome dataset Sanger Dependency Map Cancer Cell Line Proteomics
Set type: cell line
Association: gene-cell line associations by differential expression of genes across cell lines
Measurement: protein expression by mass spectrometry

cell line derived from Head and Neck Carcinoma Unknown (Cell Model Passports, SIDM00517)

Higher abundance (100):
SGTB, BCKDHA, NDUFB2, COX4I1, ATP2C1, EPPK1, PKP1, IDH3G, NDUFB1, UQCRC1, NDUFB8, KRT5, IDH3A, NDUFA5, LPGAT1, MDH2, PC, NDUFS2, COQ3, MTX2, NDUFB5, NDUFA6, NDUFV3, COQ7, NDUFS6,
NDUFA7, MT-CO2, MRPL48, ACO2, NFASC, OGDH, VWA8, BCKDHB, NDUFA10, KRT17, NDUFB4, NDUFB10, CD58, PTGFRN, NDUFS3, GAA, NDUFS4, NDUFAB1, RBM15, COX7A2L, MAFK, DBT, ACADVL, MRC2, NDUFS1,
IMMT, NDUFC2, GM2A, NDUFA12, STK11IP, NDUFB3, SLC3A2, MGST2, HEXA, NDUFV2, NDUFB11, SLC7A5, AGA, ETFDH, WARS2, COQ9, GUSB, NDUFB9, MRPL40, NDUFS7, UQCRC2, COXFA4, NDUFA8, IDH3B, ARL8B,
SUMF1, DSP, LAMP1, NDUFV1, APOOL, ARG2, CPT2, TIMMDC1, KGD4, NDUFB7, COX6C, NDUFS5, NDUFS8, PPP2R5A, GSTK1, NDUFA2, PPA2, HSPA4L, ACP2, DLD, IRF6, TPP1, UQCRB, AK3, KNG1

Lower abundance (100):
- ABHD14B (abhydrolase domain containing 14B)
- ABT1 (activator of basal transcription 1)
- ALDH1B1 (aldehyde dehydrogenase 1 family member B1)
- ANPEP (alanyl aminopeptidase, membrane)
- ARHGAP29 (Rho GTPase activating protein 29)
- ARHGEF2 (Rho/Rac guanine nucleotide exchange factor 2)
- ARHGEF34P (Rho guanine nucleotide exchange factor 34, pseudogene)
- ARHGEF6 (Rac/Cdc42 guanine nucleotide exchange factor 6)
- ARRB1 (arrestin beta 1)
- BCAR3 (BCAR3 adaptor protein, NSP family member)
- BID (BH3 interacting domain death agonist)
- CAB39 (calcium binding protein 39)
- CDK1 (cyclin dependent kinase 1)
- CDK2AP1 (cyclin dependent kinase 2 associated protein 1)
- CHAF1A (chromatin assembly factor 1 subunit A)
- COMMD8 (COMM domain containing 8)
- CORO1C (coronin 1C)
- CREBBP (CREB binding lysine acetyltransferase)
- DCC (DCC netrin 1 receptor)
- DCTN5 (dynactin subunit 5)
- DDX49 (DEAD-box helicase 49)
- DHRS4 (dehydrogenase/reductase 4)
- EZH2 (enhancer of zeste 2 polycomb repressive complex 2 subunit)
- FBRS (fibrosin)
- FKBP10 (FKBP prolyl isomerase 10)
- GBE1 (1,4-alpha-glucan branching enzyme 1)
- GPATCH4 (G-patch domain containing 4 (gene/pseudogene))
- HAT1 (histone acetyltransferase 1)
- HDDC2 (HD domain containing 2)
- HECTD1 (HECT domain E3 ubiquitin protein ligase 1)
- ICMT (isoprenylcysteine carboxyl methyltransferase)
- IKBKG (inhibitor of nuclear factor kappa B kinase regulatory subunit gamma)
- IMPDH2 (inosine monophosphate dehydrogenase 2)
- INCENP (inner centromere protein)
- INPPL1 (inositol polyphosphate phosphatase like 1)
- ITGA7 (integrin subunit alpha 7)
- ITPR2 (inositol 1,4,5-trisphosphate receptor type 2)
- JAK1 (Janus kinase 1)
- KATNA1 (katanin catalytic subunit A1)
- KHDRBS3 (KH RNA binding domain containing, signal transduction associated 3)
- KIAA1143 (KIAA1143)
- KIF13B (kinesin family member 13B)
- KIF4A (kinesin family member 4A)
- KPNA2 (karyopherin subunit alpha 2)
- LRCH3 (leucine rich repeats and calponin homology domain containing 3)
- LYSMD1 (LysM domain containing 1)
- MAP1S (microtubule associated protein 1S)
- MAP3K7 (mitogen-activated protein kinase kinase kinase 7)
- MAPK9 (mitogen-activated protein kinase 9)
- MCRIP2 (MAPK regulated corepressor interacting protein 2)
- MDP1 (magnesium dependent phosphatase 1)
- MKI67 (marker of proliferation Ki-67)
- MTHFD2 (methylenetetrahydrofolate dehydrogenase (NADP+ dependent) 2, methenyltetrahydrofolate cyclohydrolase)
- MVB12A (multivesicular body subunit 12A)
- NEDD1 (NEDD1 gamma-tubulin ring complex targeting factor)
- NSA2 (NSA2 ribosome biogenesis factor)
- NUDC (nuclear distribution C, dynein complex regulator)
- NUSAP1 (nucleolar and spindle associated protein 1)
- PATZ1 (POZ/BTB and AT hook containing zinc finger 1)
- PBDC1 (polysaccharide biosynthesis domain containing 1)
- PCM1 (pericentriolar material 1)
- PDLIM4 (PDZ and LIM domain 4)
- PHC2 (polyhomeotic homolog 2)
- PPCS (phosphopantothenoylcysteine synthetase)
- PPID (peptidylprolyl isomerase D)
- PPM1B (protein phosphatase, Mg2+/Mn2+ dependent 1B)
- PPP4R1 (protein phosphatase 4 regulatory subunit 1)
- PRMT3 (protein arginine methyltransferase 3)
- PRMT5 (protein arginine methyltransferase 5)
- PTPN23 (protein tyrosine phosphatase non-receptor type 23)
- PWP1 (PWP1 homolog, endonuclein)
- QNG1 (Q-nucleotide N-glycosylase 1)
- RACGAP1 (Rac GTPase activating protein 1)
- RAP1B (RAP1B, member of RAS oncogene family)
- RAP2C (RAP2C, member of RAS oncogene family)
- RGS10 (regulator of G protein signaling 10)
- ROCK2 (Rho associated coiled-coil containing protein kinase 2)
- SIGIRR (single Ig and TIR domain containing)
- SMAP2 (small ArfGAP2)
- SMARCA1 (SNF2 related chromatin remodeling ATPase 1)
- SNX9 (sorting nexin 9)
- SRFBP1 (serum response factor binding protein 1)
- STRN3 (striatin 3)
- SYNGR1 (synaptogyrin 1)
- TIMM17A (translocase of inner mitochondrial membrane 17A)
- TMEM70 (transmembrane protein 70)
- TOP2A (DNA topoisomerase II alpha)
- TPX2 (TPX2 microtubule nucleation factor)
- TRAFD1 (TRAF-type zinc finger domain containing 1)
- TRIM32 (tripartite motif containing 32)
- TSLIG1 (tRNA splicing ligase complex subunit 1)
- UBE2S (ubiquitin conjugating enzyme E2 S)
- UBE2Z (ubiquitin conjugating enzyme E2 Z)
- URM1 (ubiquitin related modifier 1)
- UTP4 (UTP4 small subunit processome component)
- VPS53 (VPS53 subunit of GARP complex)
- VRK1 (VRK serine/threonine kinase 1)
- WDR11 (WD repeat domain 11)
- XPO5 (exportin 5)
- XXYLT1 (xyloside xylosyltransferase 1)

Link: https://cellmodelpassports.sanger.ac.uk/passports/SIDM00517
